GO term: lncRNA processing
Species: Gallus gallus
Database: Gene Ontology annotations
Description: Any process involved in the conversion of one or more primary lncRNA transcripts into one or more mature lncRNA molecules.
Identifier: GO:0180035
Parent terms: is a RNA processing
Child terms with annotated genes: co-transcriptional lncRNA 3' end processing, cleavage and polyadenylation pathway (1)
Aspect: biological process
Evidence codes: IEA electronic annotation

Genes annotated directly (2):
- METTL7A (methyltransferase like 7A): involved in, IEA
- PARN (poly(A)-specific ribonuclease): involved in, IEA

Further genes annotated to more specific terms (1):
ZCCHC8
